positive regulation of Notch signaling pathway
Mus musculus, Gene Ontology annotations

Any process that activates or increases the frequency, rate or extent of the Notch signaling pathway.

Identifier: GO:0045747
Synonyms: positive regulation of N signaling pathway; positive regulation of N signalling pathway; positive regulation of Notch signalling pathway; up regulation of Notch signaling pathway; up-regulation of Notch signaling pathway; upregulation of Notch signaling pathway
Parent terms: is a regulation of Notch signaling pathway; is a positive regulation of signal transduction
Regulates: positively regulates Notch signaling pathway
Aspect: biological process
Evidence codes: IBA biological aspect of ancestor; IDA direct assay; IEA electronic annotation; IEP expression pattern; IGI genetic interaction; IMP mutant phenotype; ISO sequence orthology; ISS sequence or structural similarity

Genes annotated directly (40):
- Aak1 (AP2 associated kinase 1): involved in, ISS; ISO
- Acvrl1 (activin A receptor, type II-like 1): acts upstream of, ISO
- Ascl1 (achaete-scute family bHLH transcription factor 1): acts upstream of or within, IMP (positively regulates Notch signaling pathway) PMID:11073877
- Ccn3 (cellular communication network factor 3): involved in, ISS; IEA; ISO
- Cntn6 (contactin 6): acts upstream of or within, IEP PMID:25074942
- Dll1 (delta like canonical Notch ligand 1): acts upstream of or within, IDA PMID:15574878 | involved in, IDA PMID:10958687; IDA PMID:18676613; IMP PMID:19144989; IMP PMID:19389377; 4 more
- Dll4 (delta like canonical Notch ligand 4): involved in, IDA PMID:26114479; IEA
- Enho (energy homeostasis associated): acts upstream of or within, IEP PMID:25074942 | involved in, IBA
- Fgf10 (fibroblast growth factor 10): acts upstream of or within, IGI with Bmp7 PMID:16324690
- Gata5 (GATA binding protein 5): involved in, IMP (part of heart induction) PMID:21633169
- Gdf2 (growth differentiation factor 2): acts upstream of, ISO
- Gsx2 (GS homeobox 2): acts upstream of or within, IMP (positively regulates Notch signaling pathway) PMID:23042297
- Hes1 (hes family bHLH transcription factor 1): involved in, IMP PMID:12208538
- Hes5 (hes family bHLH transcription factor 5): involved in, IMP PMID:12208538
- Il6st (interleukin 6 signal transducer): involved in, IDA PMID:25731159; IEA; ISO
- Itgb1bp1 (integrin beta 1 binding protein 1): involved in, ISS; IEA; ISO
- Jag1 (jagged 1): involved in, IDA PMID:10958687; IEA
- Jag2 (jagged 2): involved in, IDA PMID:10958687; IEA
- Kit (Kit proto-oncogene receptor tyrosine kinase): involved in, ISO; IEA
- Lfng (LFNG O-fucosylpeptide 3-beta-N-acetylglucosaminyltransferase): acts upstream of or within, IDA PMID:15574878
- Mesp1 (mesoderm posterior 1): involved in, IDA (part of heart induction; part of secondary heart field specification; part of positive regulation of striated muscle cell differentiation; part of cardiac cell fate determination) PMID:18593560
- Mfng (MFNG O-fucosylpeptide 3-beta-N-acetylglucosaminyltransferase): acts upstream of or within, IDA PMID:15574878
- Nod2 (nucleotide-binding oligomerization domain containing 2): involved in, IDA PMID:21156799
- Notch1 (notch 1): acts upstream of or within, IDA PMID:24667410
- Pdcd10 (programmed cell death 10): involved in, ISO
- Poglut1 (protein O-glucosyltransferase 1): involved in, IBA; ISO
- Rfng (RFNG O-fucosylpeptide 3-beta-N-acetylglucosaminyltransferase): acts upstream of or within, IDA PMID:15574878
- Rhbdf2 (rhomboid 5 homolog 2): involved in, IMP PMID:25546423
- Rmp64 (ribonuclease MRP subunit p64): acts upstream of or within, IMP PMID:19906856 | involved in, IBA
- Robo1 (roundabout guidance receptor 1): involved in, IDA (occurs in outflow tract; part of heart induction) PMID:25691540
- Robo2 (roundabout guidance receptor 2): involved in, IDA (occurs in outflow tract; part of heart induction) PMID:25691540
- Slc35h1 (solute carrier family 35 member H1): acts upstream of or within, IDA PMID:20837470
- Sox2 (SRY (sex determining region Y)-box 2): acts upstream of or within, IDA (positively regulates Notch signaling pathway) PMID:16631155
- Src (src proto-oncogene, non-receptor tyrosine kinase): involved in, IDA PMID:25731159; IEA; ISO
- Stat3 (signal transducer and activator of transcription 3): involved in, IMP PMID:15156153
- Tm2d3 (TM2 domain containing 3): involved in, IBA; ISO
- Tm9sf5 (transmembrane 9 superfamily member 5): acts upstream of or within, IMP (has input Notch2) PMID:34635817
- Trp63 (transformation related protein 63): acts upstream of or within, IMP (positively regulates Notch signaling pathway) PMID:22274697 | involved in, IEA; ISO
- Yap1 (yes-associated protein 1): involved in, IDA PMID:25731159
- Zmiz1 (zinc finger, MIZ-type containing 1): involved in, IMP PMID:26522984

Genes annotated directly: involved in, IEA; ISO (5):
- Tspan5 (tetraspanin 5)
- Epn2 (epsin 2)
- Tspan14 (tetraspanin 14)
- Wnt1 (WNT family member 1)
- Tgfb2 (transforming growth factor, beta 2)

Genes annotated directly: involved in, IBA (4):
Bmp2k, Mrpl4, Tm2d1, Tm2d2
